Excitatory neuron, Prefrontal cortex
Mus musculus, CellMarker 2.0

Cell Ontology: CL:0008030
Papers: Cell type-specific transcriptional programs in mouse prefrontal cortex during adolescence and addiction. Nature communications 2019 (PMID 31519873) | Epigenetic regulation of neuronal cell specification inferred with single cell "Omics" data. Computational and structural biotechnology journal 2020 (PMID 32368329) | Cell type-specific mechanism of Setd1a heterozygosity in schizophrenia pathogenesis. Science advances 2022 (PMID 35245111)
Tissue: Prefrontal cortex
Condition: normal

Marker genes (4):
- Sv2b (synaptic vesicle glycoprotein 2b): experiment (PMID 35245111)
- Nm1: experiment (PMID 35245111)
- Slc17a7 (solute carrier family 17 (sodium-dependent inorganic phosphate cotransporter), member 7): experiment (PMID 31519873)
- Neurod6 (neurogenic differentiation 6): experiment (PMID 32368329, 35245111)
